Organism: Homo sapiens
Source: Enrichr library Rare Diseases GeneRIF ARCHS4 Predictions
Set type: genes associated with a disease
Resource: https://www.ncbi.nlm.nih.gov/gene/about-generif

Genes (200):
ABL1, ACTN1, ACTN4, ADAM9, ADAMTS2, ADD1, ADGRA2, AFAP1, AFF4, AKT1, ANKRD52, ANO6, APP, ARHGAP31, ARHGAP35, ARHGEF11, ARHGEF17, ARHGEF2, ATN1, ATP13A3, ATP2A2, ATP2B4, ATXN7L3, BCAR1, BCL9L,
BLTP2, BMP1, BPNT2, CAPN2, CAVIN1, CCDC80, CD151, CDC42BPB, CDC50A, CHD3, CHPF2, CIC, CKAP4, CLIC4, CNOT12, COL12A1, COL16A1, COL1A1, COL1A2, COL4A2, COL5A1, COL5A2, COL6A1, COL6A2, COL6A3,
CRIM1, CTIF, CYTH3, DAPK3, DDR2, DENND5A, DKK3, DLST, DVL3, DYNC1H1, ECE1, EFEMP2, EHD2, EIF4G1, ERF, ESYT2, EVC, EXT1, FAM168A, FAM168B, FKBP10, FLNA, FN1, FOSL2, FRMD6,
FSTL1, GALNT10, GALNT2, GANAB, GAS6, GBF1, GNB1, GPC1, GPR107, HDLBP, HEG1, HTRA1, IGF2R, IL6ST, INPPL1, ITGB1, ITGB5, JCAD, KANK2, KDM5C, KIF13A, KIF1C, KIRREL1, LAMB1, LAMB2,
LAMC1, LAMP1, LASP1, LMNA, LOX, LOXL1, LOXL2, LRP1, LTBP2, MAFK, MAP4, MAP4K4, MAPKAPK2, MEGF8, MICAL2, MMP14, MPRIP, MRC2, MXRA7, MXRA8, MYH9, MYO1C, MYOF, NACC2, NCOR2,
NDST1, NEK7, NFE2L1, NFIX, NIBAN2, NOTCH2, OSMR, PALM2AKAP2, PARVA, PDGFRB, PHLDB1, PICALM, PIP5K1C, PKM, PLEKHM2, PLXNA1, POFUT2, PPARD, PPP3R1, PURB, PVR, PXDN, RAB11FIP5, RAB35, RAD23B,
RPS6KA2, SAMD4A, SBF1, SCAF1, SEC61A1, SELENON, SERPINH1, SETD7, SH3BP5L, SH3PXD2A, SH3PXD2B, SHC1, SIN3B, SKI, SLC12A4, SPARC, SPTAN1, SPTBN1, STRN, SUPT6H, SYDE1, SZRD1, TAOK2, TBC1D9B, TEAD1,
TFE3, THBS1, TIMP2, TLN1, TMEM127, TMEM184B, TMEM63B, TPM4, TRAM2, TRAPPC10, TRIO, TRIP12, UBE2H, UBE3C, UBR4, UPF1, VIM, WDR1, ZBTB47, ZC3H7B, ZCCHC24, ZDHHC5, ZFP91, ZNF469, ZSWIM8

Gene set: Short stature valvular heart disease
